Organism: Rattus norvegicus
Source: Rat Genome Database disease ontology annotations
Evidence codes: ISO sequence orthology

Genes annotated directly (21):
- Col1a1 (collagen type I alpha 1 chain): ISO from CTD PMID:16311067
- Col1a2 (collagen type I alpha 2 chain): ISO from CTD PMID:16311067
- Cst3 (cystatin C): ISO from CTD PMID:16311067
- Ctla4 (cytotoxic T-lymphocyte-associated protein 4): ISO from CTD PMID:16311067
- Cyp3a9 (cytochrome P450, family 3, subfamily a, polypeptide 9): ISO PMID:23328101
- Fgf2 (fibroblast growth factor 2): ISO from CTD PMID:16311067
- Gstm1 (glutathione S-transferase mu 1): ISO PMID:22752755
- Gstt1 (glutathione S-transferase theta 1): ISO PMID:18573513; ISO PMID:22752755
- Ifng (interferon gamma): ISO from CTD PMID:16311067
- Il6 (interleukin 6): ISO from CTD PMID:28984080
- Lox (lysyl oxidase): ISO from CTD PMID:16311067
- Mill1 (MHC I like leukocyte 1): ISO from CTD PMID:16311067
- Mmp1 (matrix metallopeptidase 1): ISO from CTD PMID:16311067
- Mmp2 (matrix metallopeptidase 2): ISO from CTD PMID:16311067
- Mmp9 (matrix metallopeptidase 9): ISO from CTD PMID:16311067
- Ptgs2 (prostaglandin-endoperoxide synthase 2): ISO from CTD PMID:16311067
- Tgfb1 (transforming growth factor, beta 1): ISO PMID:10680515; ISO from CTD PMID:16311067
- Timp1 (TIMP metallopeptidase inhibitor 1): ISO from CTD PMID:16311067
- Tnf (tumor necrosis factor): ISO from CTD PMID:16311067
- Tp53 (tumor protein p53): ISO PMID:23776093
- Zeb1 (zinc finger E-box binding homeobox 1): ISO from CTD PMID:26934322

Disease: oral submucous fibrosis
A mouth disease that is characterized by juxta-epithelial inflammatory reaction and progressive fibrosis of the submucosal tissues.
Identifier: DOID:5773
Synonyms: Oral cavity Submucous Fibrosis; oral submucosal fibrosis; oral submucosal fibrosis, including of tongue; Oral Submucous Fibroses
Parent terms: is a mouth disease
